# amino acid import across plasma membrane

Organism: Macaca mulatta
Source: Gene Ontology annotations
Aspect: biological process
Evidence codes: IEA electronic annotation

The directed movement of an amino acid from outside of a cell, across the plasma membrane and into the cytosol.

Genes annotated directly: involved in, IEA (19):
- SLC6A6 (solute carrier family 6 member 6)
- SLC3A2 (solute carrier family 3 member 2)
- SLC7A8 (solute carrier family 7 member 8)
- SLC22A2 (solute carrier family 22 member 2)
- SLC6A19 (solute carrier family 6 member 19)
- SLC7A3 (solute carrier family 7 member 3)
- SLC7A1 (solute carrier family 7 member 1)
- SLC36A1 (solute carrier family 36 member 1)
- SLC16A2 (solute carrier family 16 member 2)
- SLC47A1 (solute carrier family 47 member 1)
- SLC7A11 (solute carrier family 7 member 11)
- SLC7A2 (solute carrier family 7 member 2)
- SLC6A14 (solute carrier family 6 member 14)
- SLC7A7 (solute carrier family 7 member 7)
- SLC7A5 (solute carrier family 7 member 5)
- CLTRN (collectrin, amino acid transport regulator)
- SLC7A6 (solute carrier family 7 member 6)
- ACE2 (angiotensin converting enzyme 2)
- SLC22A4 (solute carrier family 22 member 4)

Further genes annotated to more specific terms (15):
SLC1A6, TSPO2, SLC38A3, SLC1A3, SLC6A7, SLC6A20, SLC1A4, SLC6A9, SLC38A4, SLC1A2, SLC38A1, SLC1A1, SLC6A5, SLC1A5, SLC7A4

Identifier: GO:0089718
Synonyms: amino acid import into cell
Parent terms: is a amino acid transmembrane transport; is a import across plasma membrane
Child terms with annotated genes: D-aspartate import across plasma membrane (3); L-arginine import across plasma membrane (5); L-lysine import across plasma membrane (1); L-ornithine import across plasma membrane (1); L-glutamate import across plasma membrane (4); serine import across plasma membrane (1); L-aspartate import across plasma membrane (6); 5-aminolevulinic acid import across plasma membrane (1); L-leucine import across plasma membrane (4); L-glutamine import across plasma membrane (2); glycine import across plasma membrane (5); L-histidine import across plasma membrane (2); L-alanine import across plasma membrane (4); proline import across plasma membrane (1)
